microRNA set: transcription factor binding (GO:0008134)
Species: Homo sapiens
Database: miEAA, GO Annotations indirect mature

microRNAs (967):
hsa-miR-218-5p, hsa-miR-377-5p, hsa-miR-7845-5p, hsa-miR-3662, hsa-miR-4668-3p, hsa-miR-1304-3p, hsa-miR-493-3p, hsa-miR-32-5p, hsa-miR-708-5p, hsa-miR-342-3p, hsa-miR-3622b-3p, hsa-miR-8076, hsa-miR-4537, hsa-miR-4692, hsa-miR-8066, hsa-miR-520c-5p, hsa-miR-654-3p, hsa-miR-558, hsa-miR-3074-3p, hsa-miR-143-5p, hsa-miR-34a-5p, hsa-miR-3913-5p, hsa-miR-5699-3p, hsa-miR-548y, hsa-miR-580-5p,
hsa-miR-184, hsa-miR-4740-3p, hsa-miR-181d-5p, hsa-miR-487a-5p, hsa-miR-6887-5p, hsa-miR-4256, hsa-miR-3925-3p, hsa-miR-4741, hsa-miR-4796-3p, hsa-miR-6869-3p, hsa-miR-3960, hsa-miR-145-5p, hsa-miR-616-5p, hsa-miR-3173-3p, hsa-miR-6879-3p, hsa-miR-625-5p, hsa-let-7c-5p, hsa-miR-1229-3p, hsa-miR-4728-5p, hsa-miR-519c-3p, hsa-miR-3944-5p, hsa-miR-764, hsa-miR-3612, hsa-miR-499b-5p, hsa-miR-19b-3p,
hsa-miR-548am-5p, hsa-miR-548an, hsa-miR-423-5p, hsa-miR-655-3p, hsa-miR-139-5p, hsa-miR-7850-5p, hsa-miR-6133, hsa-miR-3663-3p, hsa-miR-4801, hsa-miR-526b-3p, hsa-miR-6853-5p, hsa-miR-6795-5p, hsa-miR-513a-5p, hsa-miR-106a-5p, hsa-miR-572, hsa-miR-3689b-3p, hsa-miR-421, hsa-miR-200c-3p, hsa-miR-4284, hsa-miR-6130, hsa-miR-4325, hsa-miR-6833-3p, hsa-miR-4265, hsa-miR-518d-5p, hsa-miR-548c-5p,
hsa-miR-4271, hsa-miR-6753-3p, hsa-miR-3190-5p, hsa-miR-543, hsa-miR-1267, hsa-miR-4677-3p, hsa-miR-30d-5p, hsa-miR-337-3p, hsa-miR-205-5p, hsa-miR-215-3p, hsa-miR-6867-5p, hsa-miR-518e-5p, hsa-miR-6799-5p, hsa-let-7b-5p, hsa-miR-4272, hsa-miR-374a-5p, hsa-miR-6514-5p, hsa-miR-3926, hsa-miR-7159-5p, hsa-miR-6851-5p, hsa-miR-4755-5p, hsa-miR-493-5p, hsa-miR-5008-5p, hsa-miR-3915, hsa-miR-4270,
hsa-miR-5006-3p, hsa-miR-7851-3p, hsa-miR-548m, hsa-miR-6780a-5p, hsa-miR-1260a, hsa-miR-2467-3p, hsa-miR-298, hsa-miR-548l, hsa-miR-19a-3p, hsa-miR-514b-3p, hsa-miR-4653-5p, hsa-miR-3689c, hsa-miR-548az-5p, hsa-miR-3163, hsa-miR-4255, hsa-miR-6779-5p, hsa-miR-6764-5p, hsa-miR-6773-3p, hsa-miR-3620-5p, hsa-miR-6512-5p, hsa-miR-3689d, hsa-miR-146a-5p, hsa-miR-7114-3p, hsa-miR-7977, hsa-miR-921,
hsa-miR-486-3p, hsa-miR-4450, hsa-miR-383-3p, hsa-miR-3924, hsa-miR-490-3p, hsa-miR-6875-3p, hsa-miR-30c-1-3p, hsa-miR-3115, hsa-miR-194-3p, hsa-miR-4492, hsa-miR-466, hsa-miR-4698, hsa-miR-4428, hsa-miR-367-3p, hsa-miR-6759-5p, hsa-miR-181a-2-3p, hsa-miR-4458, hsa-miR-375-3p, hsa-miR-135b-5p, hsa-miR-29b-1-5p, hsa-miR-3609, hsa-miR-4473, hsa-miR-378b, hsa-let-7i-5p, hsa-miR-410-3p,
hsa-miR-7107-3p, hsa-miR-548i, hsa-miR-429, hsa-miR-505-3p, hsa-miR-101-3p, hsa-miR-378c, hsa-miR-4756-5p, hsa-miR-7106-5p, hsa-miR-769-3p, hsa-miR-433-5p, hsa-miR-1260b, hsa-miR-3606-3p, hsa-miR-6894-3p, hsa-miR-3174, hsa-miR-1226-3p, hsa-miR-3686, hsa-miR-8085, hsa-miR-5693, hsa-miR-193a-3p, hsa-miR-10a-3p, hsa-miR-548c-3p, hsa-miR-1910-3p, hsa-miR-1908-5p, hsa-miR-3935, hsa-miR-149-3p,
hsa-miR-3919, hsa-miR-210-5p, hsa-miR-6089, hsa-miR-5691, hsa-miR-3684, hsa-miR-526b-5p, hsa-miR-889-3p, hsa-miR-100-5p, hsa-miR-4426, hsa-miR-548au-5p, hsa-miR-624-3p, hsa-miR-766-5p, hsa-miR-4498, hsa-miR-548n, hsa-miR-3605-5p, hsa-miR-4724-5p, hsa-miR-615-3p, hsa-miR-3135b, hsa-miR-5197-3p, hsa-miR-17-3p, hsa-miR-223-5p, hsa-miR-4676-5p, hsa-miR-4707-5p, hsa-miR-1296-5p, hsa-miR-6794-3p,
hsa-miR-340-3p, hsa-miR-6804-5p, hsa-miR-4304, hsa-miR-651-3p, hsa-miR-548ar-3p, hsa-miR-548ak, hsa-miR-135a-5p, hsa-miR-6857-5p, hsa-miR-5571-5p, hsa-miR-4784, hsa-miR-3679-3p, hsa-miR-3679-5p, hsa-miR-3130-3p, hsa-miR-132-3p, hsa-miR-3121-5p, hsa-miR-6515-3p, hsa-miR-28-3p, hsa-miR-548az-3p, hsa-miR-3914, hsa-miR-6124, hsa-miR-8072, hsa-miR-3160-3p, hsa-miR-6715b-3p, hsa-miR-4524b-3p, hsa-miR-26b-5p,
hsa-miR-381-3p, hsa-miR-362-3p, hsa-miR-197-5p, hsa-miR-548f-3p, hsa-miR-4688, hsa-miR-4763-3p, hsa-miR-122-5p, hsa-miR-888-3p, hsa-miR-5196-5p, hsa-miR-221-3p, hsa-miR-1208, hsa-miR-3202, hsa-miR-3179, hsa-miR-4430, hsa-miR-3650, hsa-miR-5002-5p, hsa-miR-4656, hsa-let-7f-5p, hsa-miR-581, hsa-miR-31-5p, hsa-miR-22-3p, hsa-miR-4296, hsa-miR-4533, hsa-miR-761, hsa-miR-548ay-5p,
hsa-miR-3622a-3p, hsa-miR-1825, hsa-miR-4768-3p, hsa-miR-4466, hsa-miR-4423-5p, hsa-miR-7703, hsa-miR-4695-3p, hsa-miR-3941, hsa-miR-4778-3p, hsa-miR-4496, hsa-miR-455-5p, hsa-miR-320a-3p, hsa-miR-1183, hsa-miR-216b-5p, hsa-miR-4684-3p, hsa-miR-10b-5p, hsa-miR-4474-5p, hsa-miR-522-5p, hsa-miR-27b-3p, hsa-miR-146a-3p, hsa-miR-331-3p, hsa-miR-4722-5p, hsa-miR-4257, hsa-miR-378a-5p, hsa-miR-3672,
hsa-miR-4772-3p, hsa-let-7b-3p, hsa-miR-455-3p, hsa-miR-105-5p, hsa-miR-3977, hsa-miR-4310, hsa-miR-6832-3p, hsa-miR-6883-5p, hsa-miR-3667-5p, hsa-miR-526a-5p, hsa-miR-6880-5p, hsa-miR-1268b, hsa-miR-5011-5p, hsa-miR-136-5p, hsa-miR-516b-3p, hsa-miR-93-5p, hsa-miR-92b-3p, hsa-miR-4287, hsa-miR-6086, hsa-miR-519b-5p, hsa-miR-561-3p, hsa-miR-3127-3p, hsa-miR-6818-3p, hsa-miR-4662a-5p, hsa-miR-149-5p,
hsa-miR-6129, hsa-miR-7108-3p, hsa-miR-5090, hsa-miR-4749-5p, hsa-miR-1185-5p, hsa-miR-873-5p, hsa-miR-1296-3p, hsa-miR-204-5p, hsa-miR-548ap-5p, hsa-miR-4516, hsa-miR-3934-5p, hsa-miR-587, hsa-miR-4276, hsa-miR-30c-5p, hsa-miR-106b-5p, hsa-miR-548d-5p, hsa-miR-450a-1-3p, hsa-miR-1-3p, hsa-miR-6893-5p, hsa-miR-500a-5p, hsa-miR-4789-3p, hsa-miR-3619-5p, hsa-miR-5585-3p, hsa-miR-6127, hsa-miR-203a-3p,
hsa-miR-185-5p, hsa-miR-762, hsa-miR-6782-5p, hsa-miR-548h-5p, hsa-miR-4675, hsa-miR-567, hsa-miR-3178, hsa-miR-3123, hsa-miR-98-5p, hsa-miR-4524a-5p, hsa-miR-4262, hsa-miR-6769b-5p, hsa-miR-4311, hsa-miR-485-3p, hsa-miR-92a-2-5p, hsa-miR-575, hsa-miR-15b-5p, hsa-miR-4707-3p, hsa-miR-6805-3p, hsa-miR-378a-3p, hsa-miR-215-5p, hsa-let-7a-3p, hsa-miR-5700, hsa-miR-6801-3p, hsa-miR-940,
hsa-miR-30b-5p, hsa-miR-5580-3p, hsa-miR-512-3p, hsa-miR-4649-3p, hsa-miR-4717-3p, hsa-miR-4769-5p, hsa-miR-4753-3p, hsa-miR-6858-5p, hsa-miR-302f, hsa-miR-193a-5p, hsa-miR-8064, hsa-miR-34a-3p, hsa-miR-4497, hsa-miR-583, hsa-miR-4264, hsa-miR-6797-3p, hsa-miR-1237-5p, hsa-miR-135a-3p, hsa-miR-4427, hsa-miR-5582-3p, hsa-miR-373-3p, hsa-miR-552-3p, hsa-miR-6766-5p, hsa-miR-5581-3p, hsa-miR-6734-3p,
hsa-miR-5189-3p, hsa-miR-5010-5p, hsa-miR-187-5p, hsa-miR-3928-5p, hsa-miR-6739-5p, hsa-miR-148b-3p, hsa-miR-4327, hsa-miR-6842-5p, hsa-miR-766-3p, hsa-miR-183-3p, hsa-miR-203a-5p, hsa-miR-8052, hsa-miR-6508-5p, hsa-miR-4715-3p, hsa-miR-4524a-3p, hsa-miR-935, hsa-miR-516a-3p, hsa-miR-6762-3p, hsa-miR-6769a-5p, hsa-miR-4447, hsa-miR-606, hsa-miR-4722-3p, hsa-miR-192-5p, hsa-miR-7113-5p, hsa-miR-20b-5p,
hsa-miR-548b-5p, hsa-miR-6754-3p, hsa-miR-6134, hsa-miR-6793-3p, hsa-miR-4797-5p, hsa-miR-9-5p, hsa-miR-4786-5p, hsa-miR-301a-3p, hsa-miR-623, hsa-miR-559, hsa-miR-3122, hsa-miR-34c-3p, hsa-miR-5192, hsa-miR-424-5p, hsa-miR-548v, hsa-miR-548a-3p, hsa-miR-3154, hsa-miR-613, hsa-miR-4639-3p, hsa-miR-5582-5p, hsa-miR-651-5p, hsa-miR-2277-5p, hsa-miR-197-3p, hsa-miR-2276-3p, hsa-miR-3691-3p,
hsa-miR-16-5p, hsa-miR-4536-5p, hsa-miR-1229-5p, hsa-miR-6806-3p, hsa-miR-7975, hsa-miR-525-5p, hsa-miR-5692c, hsa-miR-646, hsa-miR-1228-3p, hsa-miR-5680, hsa-miR-6507-3p, hsa-miR-6835-5p, hsa-miR-29a-3p, hsa-miR-30e-5p, hsa-miR-6808-5p, hsa-miR-497-5p, hsa-miR-4755-3p, hsa-miR-372-5p, hsa-miR-4716-3p, hsa-miR-211-5p, hsa-miR-6869-5p, hsa-miR-548j-5p, hsa-miR-4659a-3p, hsa-miR-195-3p, hsa-miR-5585-5p,
hsa-miR-6870-5p, hsa-miR-23b-3p, hsa-miR-4500, hsa-miR-6891-5p, hsa-miR-4739, hsa-miR-6826-5p, hsa-miR-514a-3p, hsa-miR-3150b-3p, hsa-miR-4723-5p, hsa-miR-744-5p, hsa-miR-4477b, hsa-miR-4465, hsa-miR-6083, hsa-miR-378e, hsa-miR-1272, hsa-miR-382-3p, hsa-miR-3199, hsa-miR-143-3p, hsa-miR-513a-3p, hsa-miR-18b-5p, hsa-miR-887-5p, hsa-miR-744-3p, hsa-miR-33a-5p, hsa-miR-431-5p, hsa-let-7g-5p,
hsa-miR-190a-3p, hsa-miR-574-5p, hsa-miR-4775, hsa-miR-1275, hsa-miR-342-5p, hsa-miR-202-5p, hsa-miR-1470, hsa-miR-4438, hsa-miR-519d-3p, hsa-miR-551b-5p, hsa-miR-548aq-5p, hsa-miR-378d, hsa-miR-487b-5p, hsa-miR-4261, hsa-miR-4646-5p, hsa-miR-6849-3p, hsa-miR-374c-5p, hsa-miR-4764-3p, hsa-miR-3184-5p, hsa-miR-1587, hsa-miR-376a-5p, hsa-miR-7111-5p, hsa-miR-4421, hsa-miR-523-5p, hsa-let-7d-5p,
hsa-miR-4793-3p, hsa-miR-23c, hsa-miR-4679, hsa-miR-6810-3p, hsa-miR-6719-3p, hsa-miR-1277-5p, hsa-miR-4700-3p, hsa-miR-6825-5p, hsa-miR-548p, hsa-miR-93-3p, hsa-miR-6797-5p, hsa-let-7a-2-3p, hsa-miR-378i, hsa-miR-605-5p, hsa-miR-6885-3p, hsa-miR-30a-5p, hsa-miR-4745-5p, hsa-miR-1915-3p, hsa-miR-130a-5p, hsa-miR-6798-5p, hsa-miR-5694, hsa-miR-6514-3p, hsa-miR-3185, hsa-miR-6502-3p, hsa-miR-300,
hsa-miR-4731-5p, hsa-miR-3668, hsa-miR-103a-2-5p, hsa-miR-6840-3p, hsa-miR-4667-3p, hsa-miR-361-5p, hsa-miR-7974, hsa-miR-8067, hsa-miR-127-5p, hsa-miR-3156-3p, hsa-miR-6763-5p, hsa-miR-3194-3p, hsa-miR-155-5p, hsa-miR-125a-3p, hsa-miR-675-5p, hsa-miR-4697-5p, hsa-let-7c-3p, hsa-miR-497-3p, hsa-miR-511-3p, hsa-miR-1304-5p, hsa-miR-4512, hsa-miR-4531, hsa-miR-548ad-5p, hsa-miR-548x-5p, hsa-miR-301a-5p,
hsa-miR-130a-3p, hsa-miR-633, hsa-miR-548ah-5p, hsa-miR-6876-5p, hsa-miR-6785-5p, hsa-miR-3150a-3p, hsa-miR-7847-3p, hsa-miR-4687-3p, hsa-miR-650, hsa-miR-6826-3p, hsa-miR-1321, hsa-miR-345-5p, hsa-miR-3130-5p, hsa-miR-2681-5p, hsa-miR-25-3p, hsa-miR-373-5p, hsa-miR-323b-3p, hsa-miR-6511a-5p, hsa-miR-4488, hsa-miR-1827, hsa-miR-4322, hsa-miR-548g-5p, hsa-miR-6755-5p, hsa-miR-30a-3p, hsa-miR-3192-5p,
hsa-miR-7160-5p, hsa-miR-4652-3p, hsa-miR-7844-5p, hsa-miR-548k, hsa-miR-376a-2-5p, hsa-miR-206, hsa-miR-548a-5p, hsa-miR-6784-5p, hsa-miR-3124-3p, hsa-miR-6754-5p, hsa-miR-141-3p, hsa-miR-518f-5p, hsa-miR-6827-3p, hsa-miR-491-5p, hsa-miR-17-5p, hsa-miR-6073, hsa-miR-3617-5p, hsa-miR-4638-3p, hsa-miR-151a-3p, hsa-miR-6884-5p, hsa-miR-3690, hsa-miR-6858-3p, hsa-miR-3171, hsa-miR-4659b-3p, hsa-miR-1268a,
hsa-miR-6768-5p, hsa-miR-3688-3p, hsa-miR-4472, hsa-miR-4768-5p, hsa-miR-6780b-5p, hsa-miR-6787-5p, hsa-miR-32-3p, hsa-miR-18a-5p, hsa-miR-4749-3p, hsa-miR-593-3p, hsa-miR-20a-5p, hsa-miR-6894-5p, hsa-miR-503-5p, hsa-miR-20b-3p, hsa-miR-3667-3p, hsa-miR-195-5p, hsa-miR-3169, hsa-miR-335-5p, hsa-miR-7157-5p, hsa-miR-4695-5p, hsa-miR-4534, hsa-miR-4252, hsa-miR-6512-3p, hsa-miR-663a, hsa-miR-6887-3p,
hsa-miR-7109-5p, hsa-miR-1247-3p, hsa-miR-6812-3p, hsa-miR-548ar-5p, hsa-miR-4731-3p, hsa-miR-1288-5p, hsa-miR-1252-5p, hsa-miR-324-5p, hsa-miR-6765-5p, hsa-miR-95-5p, hsa-miR-129-5p, hsa-miR-5093, hsa-miR-365a-5p, hsa-miR-548s, hsa-miR-3180-5p, hsa-miR-6727-3p, hsa-miR-6715b-5p, hsa-miR-4452, hsa-miR-6776-3p, hsa-miR-6081, hsa-miR-3689a-3p, hsa-miR-301b-5p, hsa-miR-4482-5p, hsa-miR-1249-5p, hsa-miR-33b-5p,
hsa-miR-196a-3p, hsa-miR-6499-3p, hsa-miR-153-5p, hsa-miR-4747-5p, hsa-miR-147a, hsa-miR-1297, hsa-miR-4269, hsa-miR-454-3p, hsa-miR-629-3p, hsa-miR-3119, hsa-miR-596, hsa-miR-6890-3p, hsa-miR-30e-3p, hsa-miR-5187-3p, hsa-miR-489-3p, hsa-miR-371a-5p, hsa-miR-8054, hsa-miR-3132, hsa-miR-130b-5p, hsa-miR-6733-5p, hsa-miR-4645-3p, hsa-miR-6752-5p, hsa-miR-130b-3p, hsa-miR-5703, hsa-miR-6818-5p,
hsa-miR-939-5p, hsa-miR-7162-5p, hsa-miR-6751-5p, hsa-miR-363-3p, hsa-miR-186-5p, hsa-miR-637, hsa-miR-584-3p, hsa-miR-6868-5p, hsa-miR-542-3p, hsa-miR-7110-5p, hsa-miR-6516-5p, hsa-miR-4720-3p, hsa-miR-4746-3p, hsa-miR-6720-5p, hsa-miR-1289, hsa-miR-1912-3p, hsa-miR-1182, hsa-let-7f-1-3p, hsa-miR-296-3p, hsa-miR-1227-3p, hsa-miR-199b-5p, hsa-miR-4486, hsa-miR-26a-5p, hsa-miR-6505-5p, hsa-miR-4684-5p,
hsa-miR-519a-3p, hsa-miR-4750-3p, hsa-miR-4999-3p, hsa-miR-199a-5p, hsa-miR-3141, hsa-miR-222-3p, hsa-miR-3910, hsa-miR-4644, hsa-miR-4302, hsa-miR-4525, hsa-miR-3921, hsa-miR-378f, hsa-miR-96-5p, hsa-miR-4424, hsa-miR-324-3p, hsa-miR-4777-5p, hsa-miR-4434, hsa-miR-4469, hsa-miR-5692a, hsa-miR-1253, hsa-miR-137-3p, hsa-miR-29c-3p, hsa-miR-1236-3p, hsa-miR-4743-3p, hsa-miR-520f-3p,
hsa-miR-6504-3p, hsa-miR-3190-3p, hsa-miR-519c-5p, hsa-miR-6076, hsa-miR-548av-5p, hsa-miR-1273h-5p, hsa-miR-4510, hsa-miR-4685-3p, hsa-miR-4649-5p, hsa-miR-660-5p, hsa-miR-25-5p, hsa-miR-6760-5p, hsa-miR-4751, hsa-miR-6729-5p, hsa-miR-6760-3p, hsa-miR-188-3p, hsa-miR-4480, hsa-miR-6747-3p, hsa-miR-5692b, hsa-miR-7-5p, hsa-miR-513c-3p, hsa-miR-548t-5p, hsa-miR-365b-5p, hsa-miR-1270, hsa-miR-548as-5p,
hsa-miR-508-5p, hsa-miR-4443, hsa-miR-665, hsa-miR-548e-3p, hsa-miR-211-3p, hsa-miR-181c-5p, hsa-miR-3116, hsa-miR-8485, hsa-miR-877-3p, hsa-miR-885-3p, hsa-miR-20a-3p, hsa-miR-6721-5p, hsa-miR-3153, hsa-miR-484, hsa-miR-1343-5p, hsa-miR-1306-5p, hsa-miR-4266, hsa-miR-451b, hsa-miR-4468, hsa-miR-4762-3p, hsa-miR-21-5p, hsa-miR-100-3p, hsa-miR-582-5p, hsa-miR-92a-3p, hsa-miR-4440,
hsa-miR-6753-5p, hsa-miR-4441, hsa-miR-329-3p, hsa-miR-6794-5p, hsa-miR-1915-5p, hsa-miR-8055, hsa-miR-6844, hsa-miR-24-3p, hsa-miR-4726-3p, hsa-miR-504-3p, hsa-miR-4736, hsa-miR-3175, hsa-miR-30c-2-3p, hsa-miR-6878-5p, hsa-miR-4773, hsa-miR-302c-3p, hsa-miR-548aw, hsa-miR-3652, hsa-miR-6756-3p, hsa-miR-542-5p, hsa-miR-5698, hsa-miR-6771-3p, hsa-miR-4514, hsa-miR-124-3p, hsa-miR-6731-5p,
hsa-miR-4733-5p, hsa-miR-545-3p, hsa-miR-877-5p, hsa-miR-6873-5p, hsa-miR-548ae-5p, hsa-miR-624-5p, hsa-miR-2113, hsa-miR-4671-5p, hsa-miR-486-5p, hsa-miR-548w, hsa-miR-4487, hsa-miR-6788-3p, hsa-miR-188-5p, hsa-miR-183-5p, hsa-miR-1180-3p, hsa-miR-4307, hsa-miR-204-3p, hsa-miR-6796-5p, hsa-miR-1207-5p, hsa-miR-5088-3p, hsa-let-7a-5p, hsa-miR-1224-3p, hsa-miR-4779, hsa-miR-214-3p, hsa-miR-548ab,
hsa-miR-1976, hsa-miR-4719, hsa-miR-4328, hsa-miR-200b-3p, hsa-miR-4665-5p, hsa-miR-4766-3p, hsa-miR-27a-3p, hsa-miR-5001-5p, hsa-miR-4743-5p, hsa-miR-6788-5p, hsa-miR-4524b-5p, hsa-miR-5687, hsa-miR-6775-5p, hsa-miR-30b-3p, hsa-miR-181b-5p, hsa-miR-6732-3p, hsa-miR-548aj-5p, hsa-miR-4279, hsa-miR-7151-3p, hsa-miR-5010-3p, hsa-let-7e-5p, hsa-miR-8068, hsa-miR-622, hsa-miR-485-5p, hsa-miR-4515,
hsa-miR-6516-3p, hsa-miR-422a, hsa-miR-4689, hsa-miR-205-3p, hsa-miR-5087, hsa-miR-6750-3p, hsa-miR-641, hsa-miR-548at-5p, hsa-miR-99a-5p, hsa-miR-548bb-5p, hsa-miR-6743-5p, hsa-miR-6888-5p, hsa-miR-374c-3p, hsa-miR-4680-3p, hsa-miR-3148, hsa-miR-4647, hsa-miR-6501-5p, hsa-miR-1324, hsa-miR-4690-5p, hsa-miR-4668-5p, hsa-miR-496, hsa-miR-4476, hsa-miR-620, hsa-miR-661, hsa-miR-141-5p,
hsa-miR-653-3p, hsa-miR-8084, hsa-miR-378h, hsa-miR-1468-3p, hsa-miR-6838-5p, hsa-miR-6513-5p, hsa-miR-3191-5p, hsa-miR-6807-5p, hsa-miR-548f-5p, hsa-miR-6837-3p, hsa-miR-1224-5p, hsa-miR-6805-5p, hsa-miR-200a-3p, hsa-miR-1246, hsa-miR-942-3p, hsa-miR-367-5p, hsa-miR-425-5p, hsa-miR-202-3p, hsa-miR-4662b, hsa-miR-328-5p, hsa-miR-658, hsa-miR-4804-3p, hsa-miR-15a-5p, hsa-miR-4725-3p, hsa-miR-6789-3p,
hsa-miR-6885-5p, hsa-miR-128-3p, hsa-miR-570-3p, hsa-miR-7156-3p, hsa-miR-7853-5p, hsa-miR-216b-3p, hsa-miR-6803-5p, hsa-miR-6757-3p, hsa-miR-196a-5p, hsa-miR-519a-5p, hsa-miR-6809-3p, hsa-miR-505-5p, hsa-miR-6864-3p, hsa-miR-210-3p, hsa-miR-4706, hsa-miR-1295b-5p, hsa-miR-425-3p, hsa-miR-23a-3p, hsa-miR-4282, hsa-miR-4789-5p, hsa-miR-6770-5p, hsa-miR-412-3p, hsa-miR-6513-3p, hsa-miR-3613-3p, hsa-miR-7150,
hsa-miR-519b-3p, hsa-miR-4797-3p, hsa-miR-10a-5p, hsa-miR-5681a, hsa-miR-3692-3p, hsa-miR-890, hsa-miR-3157-5p, hsa-miR-4672, hsa-miR-30d-3p, hsa-miR-1180-5p, hsa-miR-371b-5p, hsa-miR-4481, hsa-miR-3064-3p, hsa-miR-603, hsa-miR-6815-3p, hsa-miR-548e-5p, hsa-miR-642b-5p, hsa-miR-193b-3p, hsa-miR-181a-5p, hsa-miR-98-3p, hsa-miR-652-3p, hsa-miR-6731-3p, hsa-miR-8082, hsa-miR-548o-5p, hsa-miR-4306,
hsa-miR-199a-3p, hsa-let-7g-3p, hsa-miR-6829-5p, hsa-miR-431-3p, hsa-miR-106a-3p, hsa-miR-659-3p, hsa-miR-6781-5p, hsa-miR-4783-5p, hsa-miR-6756-5p, hsa-miR-361-3p, hsa-miR-339-5p, hsa-miR-520a-5p, hsa-miR-18a-3p, hsa-miR-1257, hsa-miR-3928-3p, hsa-miR-544b, hsa-miR-6895-3p
